positive regulation of proteolysis (GO:0045862)
Caenorhabditis elegans, WormEnrichr library Coexpression Predicted GO Biological Process 2018

Set type: genes predicted for the term from their co-expression with genes already linked to it

Genes (71):
gfat-2 scc-1 hrde-1 toe-2 T26E3.6 sep-1 Y51A2D.8 rnr-1 mps-3 czw-1 cyk-4 mat-1 orc-5 plk-1 trf-1 hcp-4 prmt-7 srp-2 polh-1 dna-2 pdi-1 zyg-12 cdt-2 cgh-1 inpp-5K
F38E1.3 spe-8 cye-1 mcm-7 hcp-1 fat-1 lex-1 wee-1.3 Y71G12B.27 ani-1 elo-8 col-178 Y51A2D.1 Y57A10A.31 lov-1 puf-3 T03F6.3 F17E9.3 K07A3.3 pold-1 rme-2 mab-3 F35C11.3 ufd-2 gfat-1
pkd-2 R05H5.4 ntl-2.2 ect-2 nkb-2 cyp-31A3 Y43F8B.19 F25F2.1 puf-5 wht-8 rga-3 lipl-5 ula-1 cpg-1 tdpo-1 tag-329 C55B7.10 W03D8.8 zwl-1 ZK354.6 prp-39
